unconventional myosin complex
Mus musculus, Gene Ontology annotations

A portmanteau term for myosins other than myosin II.

Identifier: GO:0016461
Parent terms: is a myosin complex
Child terms with annotated genes: myosin V complex (1); myosin VII complex (1)
Aspect: cellular component
Evidence codes: IBA biological aspect of ancestor; IDA direct assay; IEA electronic annotation; IMP mutant phenotype; ISO sequence orthology; TAS traceable author statement

Genes annotated directly (8):
- Myo18b (myosin XVIIIb): part of, IBA; IEA; ISO
- Myo5a (myosin VA): part of, IMP PMID:17513864
- Myl6b (myosin, light polypeptide 6B): part of, TAS PMID:2304459; IEA
- Myl4 (myosin, light polypeptide 4): part of, IEA
- Myl1 (myosin, light polypeptide 1): part of, IEA
- Mlph (melanophilin): part of, IMP PMID:17513864
- Myl6 (myosin, light polypeptide 6, alkali, smooth muscle and non-muscle): part of, IDA PMID:2304459; IEA
- Myl3 (myosin, light polypeptide 3): part of, IEA

Further genes annotated to more specific terms (2):
- Dynll2 (dynein light chain LC8-type 2)
- Myo7a (myosin VIIA)
